TG(18:2(9Z,12Z)/22:1(13Z)/20:4(8Z,11Z,14Z,17Z))
Homo sapiens, Harmonizome dataset HMDB Metabolites of Enzymes

Link: http://www.hmdb.ca/metabolites/HMDB52601
Set type: metabolite
Association: protein-metabolite associations by manual literature curation
Measurement: association by literature curation

Genes (34):
MTTP, LIPF, APOA4, CPT2, PNLIP, CD36, LIPG, APOE, PNPLA4, APOB, CETP, APOC3, APOA5, PNLIPRP1, LIPC, APOA1, LPL, MOGAT1, CPT1A, PNPLA3, CES1, LIPE, MOGAT3, DGAT2, MGLL,
MOGAT2, SLC27A1, LIPA, DGAT1, P4HB, PLB1, PNLIPRP2, CEL, CPT1B
